# interleukin-3 receptor binding

Organism: Bos taurus
Source: Gene Ontology annotations
Aspect: molecular function
Evidence codes: IEA electronic annotation

Binding to an interleukin-3 receptor.

Genes annotated directly (1):
- IL3 (interleukin 3): enables, IEA

Identifier: GO:0005135
Parent terms: is a cytokine receptor binding; is a growth factor receptor binding
